# carboxylic acid biosynthetic process

Organism: Pseudomonas aeruginosa PAO1
Source: Gene Ontology annotations
Aspect: biological process
Evidence codes: IEA electronic annotation

The chemical reactions and pathways resulting in the formation of carboxylic acids, any organic acid containing one or more carboxyl (-COOH) groups.

Genes annotated directly: involved in, IEA (4):
- ilvE (branched-chain amino acid aminotransferase)
- kdsA (2-dehydro-3-deoxyphosphooctonate aldolase)
- pabC (4-amino-4-deoxychorismate lyase)
- trpF (N-(5'-phosphoribosyl)anthranilate isomerase)

Further genes annotated to more specific terms (256):
accA, accB, accC, accD, acpP, alg44, alg8, algA, algB, algC, algD, algE, algF, algG, algI, algJ, algK, algL, algP, algR, algX, alr, arcB, argA, argB,
argC, argE, argF, argG, argH, argJ, aroB, aroC, aroE, aroK, aroQ1, aroQ2, aruC, aruI, asd, bioA, bioB, bioD, bioF, carA, carB, cysB, cysE, cysH, cysK,
cysM, dadX, dapA, dapB, dapE, dapF, fabA, fabB, fabD, fabF1, fabF2, fabG, fabH, fabI, fabZ, folB, folC, gabP, gcl, gdhA, glnA, gltB, glyA1, glyA2, glyA3,
hemD, hisA, hisB, hisC1, hisC2, hisD, hisE, hisF1, hisF2, hisG, hisH1, hisH2, hisI, hom, ilvA1, ilvA2, ilvC, ilvD, ilvH, ilvI, kdsB, kynU, leuA, leuB, leuC,
leuD, lipA, lysA, lysC, mdcC, mdcD, metE, metF, metH, metXS, metY, metZ, nadA, ndk, PA0007, PA0130, PA0131, PA0132, PA0214, PA0221, PA0242, PA0244, PA0317, PA0335, PA0399,
PA0400, PA0493, PA0494, PA0503, PA0530, PA0608, PA0730, PA0845, PA0846, PA0902, PA1061, PA1089, PA1214, PA1217, PA1400, PA1417, PA1566, PA1598, PA1750, PA1752, PA1827, PA1869, PA1941, PA2022, PA2035,
PA2040, PA2077, PA2078, PA2084, PA2104, PA2402, PA2828, PA2843, PA2918, PA2943, PA2950, PA3116, PA3139, PA3242, PA3286, PA3302, PA3334, PA3356, PA3459, PA3506, PA3559, PA3602, PA3659, PA4015, PA4098,
PA4148, PA4162, PA4180, PA4286, PA4353, PA4715, PA4788, PA4805, PA4836, PA4872, PA4939, PA4960, PA5174, PA5184, PA5313, PA5327, PA5357, PA5390, PA5436, PA5508, PA5521, PA5522, PA5524, PA5547, pabB,
panB2, panC, panD, panE, pchA, pchB, pchC, pchE, pchF, pheA, pheC, phhA, phhC, phnA, phnB, phzC1, phzE1, phzH, plsX, pqqA, pqqB, pqqC, pqqD, pqqE, pqqF,
pqsC, pqsD, proA, proB, proC, putA, pvdL, rhlA, sahH, selA, selD, serA, serC, serS, speA, spuB, spuC, spuI, thrB, thrC, thrH, trpA, trpB, trpC, trpD,
trpE, trpG, wbpB, wbpD, wbpE, xylL

Identifier: GO:0046394
Synonyms: carboxylic acid anabolism; carboxylic acid biosynthesis; carboxylic acid formation; carboxylic acid synthesis
Parent terms: is a carboxylic acid metabolic process; is a small molecule biosynthetic process
Child terms with annotated genes: sulfur amino acid biosynthetic process (19); UDP-glucuronate biosynthetic process (5); alanine biosynthetic process (5); uroporphyrinogen III biosynthetic process (1); serine family amino acid biosynthetic process (23); aromatic amino acid biosynthetic process (38); branched-chain amino acid biosynthetic process (19); keto-3-deoxy-D-manno-octulosonic acid biosynthetic process (2); L-ascorbic acid biosynthetic process (1); oxylipin biosynthetic process (4); alginic acid biosynthetic process (17); pyochelin biosynthetic process (3); dicarboxylic acid biosynthetic process (20); monocarboxylic acid biosynthetic process (75); tricarboxylic acid biosynthetic process (7); proteinogenic amino acid biosynthetic process (124); non-proteinogenic amino acid biosynthetic process (16)
